Organism: Caenorhabditis elegans
Source: Gene Ontology annotations
Aspect: biological process
Evidence codes: IBA biological aspect of ancestor; IEA electronic annotation; IMP mutant phenotype; NAS non-traceable author statement; TAS traceable author statement

Genes annotated directly (18):
- cosa-1 (Cyclin N-terminal domain-containing protein): involved in, IMP PMID:22464324; IBA
- him-14 (MutS protein homolog him-14): involved in, IMP PMID:10545458; IBA
- him-17 (High Incidence of Males (increased X chromosome loss)): involved in, IMP PMID:15315757
- him-3 (HORMA domain-containing protein): involved in, NAS PMID:32211899
- him-6 (RecQ-like DNA helicase blm-1): involved in, IMP PMID:15143192; IEA
- htp-1 (HORMA domain-containing protein): involved in, NAS PMID:32211899
- htp-2 (HORMA domain-containing protein): involved in, NAS PMID:32211899
- htp-3 (HORMA domain-containing protein): involved in, NAS PMID:32211899
- msh-5 (MutS protein homolog 5): involved in, IMP PMID:11014811
- rec-8: involved in, TAS PMID:11390355
- syp-2 (Biogenesis of lysosome-related organelles complex 1 subunit 1): involved in, NAS PMID:32211899
- syp-3 (Synaptonemal complex protein 3): involved in, NAS PMID:32211899
- syp-4 (Synaptonemal complex protein 4): involved in, NAS PMID:32211899
- syp-5 (ING domain-containing protein;PH domain-containing protein): involved in, NAS PMID:32211899
- zhp-1 (Zip homologous protein 1): involved in, NAS PMID:29521627; IEA
- zhp-2 (Zip homologous protein 2): involved in, NAS PMID:29521627; IEA
- zhp-3 (Zip homologous protein 3): involved in, NAS PMID:29521627; IEA
- zhp-4 (Zip homologous protein 4): involved in, NAS PMID:29521627; IEA

Genes annotated directly: involved in, IBA (6):
rfs-1 rad-54.L rad-54.B rad-51 spo-11 pch-2

Complexes and other annotated entities (3):
- Synaptonemal complex: involved in, NAS PMID:32211899
- ZHP-1-ZHP-2 complex: involved in, NAS PMID:29521627
- ZHP-3-ZHP-4 meiotic pro-crossover complex: involved in, NAS PMID:29521627

Further genes annotated to more specific terms (25):
cin-4, dog-1, eme-1, F35H10.5, fcd-2, helq-1, him-18, him-5, lem-3, lis-1, mus-81, pph-4.1, R05D3.12, rec-1, rmh-1, rmh-2, rmif-2, scc-2, scc-3, slx-1, smc-5, top-2, top-3A, xpf-1, Y48E1C.1

GO term: reciprocal meiotic recombination
The cell cycle process in which double strand breaks are formed and repaired through a single or double Holliday junction intermediate. This results in the equal exchange of genetic material between non-sister chromatids in a pair of homologous chromosomes. These reciprocal recombinant products ensure the proper segregation of homologous chromosomes during meiosis I and create genetic diversity.
Identifier: GO:0007131
Synonyms: gene conversion with reciprocal crossover
Parent terms: is a reciprocal homologous recombination; is a meiotic cell cycle process; part of meiosis I
Child terms with annotated genes: resolution of meiotic recombination intermediates (18); meiotic DNA double-strand break processing involved in reciprocal meiotic recombination (2); meiotic DNA double-strand break formation involved in reciprocal meiotic recombination (2); chiasma assembly (11); regulation of meiotic DNA double-strand break formation involved in reciprocal meiotic recombination (1); double-strand break repair involved in meiotic recombination (4)
